# compact layer of ventricle

Organism: Danio rerio
Source: ZFIN single-gene phenotypes, by affected structure or process
Aspect: zebrafish anatomy

The outer layer the ventricular myocardium, muscle  fibers are arranged in a compact form and involved the entire ventricle.

Genes whose perturbation gives this phenotype (7):
- abcc6a (ATP binding cassette subfamily C member 6a): (decreased thickness) abcc6a<zf3475/zf3475> (AB) ZDB-PUB-210103-1; (Fibronectin increased amount) abcc6a<zf3475/zf3475> (AB) ZDB-PUB-210103-1; (Elastin increased amount) abcc6a<zf3475/zf3475> (AB) ZDB-PUB-210103-1; 1 more
- dusp6 (dual specificity phosphatase 6): (blood vessel increased amount) dusp6<pt30a/pt30a>; y1Tg ZDB-PUB-180223-14; (increased thickness) dusp6<pt30a/pt30a> ZDB-PUB-180223-14; (increased thickness) dusp6<pt30a/pt30a>; y1Tg ZDB-PUB-180223-14
- erbb2 (erb-b2 receptor tyrosine kinase 2): (basal cortex has extra parts of type compact layer of ventricle cardiac myofibril) erbb2<st61/st61>; s974Tg ZDB-PUB-140918-3; (ventricular cardiac myofibril assembly decreased process quality) erbb2<st61/st61>; s974Tg ZDB-PUB-140918-3; (cardiac myofibril increased diameter) erbb2<st61/st61>; s974Tg ZDB-PUB-140918-3; 1 more
- mcu (mitochondrial calcium uniporter): (decreased thickness) mcu<la2434/la2434> ZDB-PUB-210112-3
- mstnb (myostatin b): (increased thickness) mstnb<bns5/bns5>; hsc4Tg ZDB-PUB-171204-46; (cardiac muscle cell proliferation increased occurrence) mstnb<bns5/bns5>; hsc4Tg ZDB-PUB-180801-3
- smyd4 (SET and MYND domain containing 4): (increased thickness) smyd4<zf3020/zf3020>; zf2036Tg ZDB-PUB-180816-16
- wwtr1 (WW domain containing transcription regulator 1): (cell junction oblique orientation) wwtr1<bns35/bns35>; zf517Tg ZDB-PUB-180519-2; (cell junction oblique orientation) wwtr1<bns35/bns35>; sd11Tg; zf517Tg ZDB-PUB-180519-2; (cortical actin cytoskeleton spatial pattern) wwtr1<bns35/bns35>; s974Tg ZDB-PUB-180519-2; 1 more

Identifier: ZFA:0005062
Parent terms: is a anatomical entity; is a portion of tissue; part of ventricular myocardium
